GO term: endoplasmic reticulum tubular network membrane organization
Species: Homo sapiens
Database: Gene Ontology annotations
Description: A process that is carried out at the cellular level which results in the assembly, arrangement of constituent parts, or disassembly of the endoplasmic reticulum (ER) tubular network membrane.
Identifier: GO:1990809
Parent terms: is a endoplasmic reticulum tubular network organization; is a endoplasmic reticulum membrane organization
Aspect: biological process
Evidence codes: IBA biological aspect of ancestor; IDA direct assay; IEA electronic annotation; IMP mutant phenotype

Genes annotated directly (8):
- ARL6IP1 (ARL6 interacting reticulophagy regulator 1): involved in, IDA PMID:24262037; IBA
- ATL1 (atlastin GTPase 1): involved in, IMP PMID:19665976; IMP PMID:27619977; IMP PMID:38509071; IEA
- ATL2 (atlastin GTPase 2): involved in, IMP PMID:18270207; IMP PMID:19665976; IMP PMID:22065636; IMP PMID:27619977; 1 more
- ATL3 (atlastin GTPase 3): involved in, IMP PMID:18270207; IMP PMID:19665976; IMP PMID:27619977; IMP PMID:37102997; 1 more
- RTN1 (reticulon 1): involved in, IBA
- RTN2 (reticulon 2): involved in, IBA
- RTN3 (reticulon 3): involved in, IBA
- RTN4 (reticulon 4): involved in, IMP PMID:27619977; IBA
